microRNA set: RP11-1260E13.2
Species: Homo sapiens
Database: miEAA, NPInter mature

microRNAs (3):
hsa-miR-330-3p, hsa-miR-326, hsa-miR-1224-3p
